maxillary nerve
Homo sapiens, Harmonizome dataset TISSUES Text-mining Tissue Protein Expression Evidence Scores

One of the three terminal divisions of the trigeminal nerve, passing through the foramen rotundum, and entering the pterygopalatine fossa. Origin, trigeminal ganglion; branches, meningeal ramus, zygomatic nerve, posterior superior alveolar rami, infraorbital nerve, pterygopalatine nerves, and, indirectly, the branches of the pterygopalatine ganglion; distribution, extensive distribution to skin of face and scalp, mucous membrane of maxillary sinus and nasal cavity, and teeth. (BRENDA Tissue and Enzyme Source Ontology, BTO_0001378)

Set type: tissue
Association: protein-tissue associations from automated text-mining of biomedical literature
Measurement: association by text-mining

Genes (32):
IFT122, MBD1, TAC1, ELL, TMTC1, LGALS4, CALCA, TRPC7, TRPV1, ATF3, PGRMC1, SLC18A3, H4C8, H4C3, H4C2, H4C14, H4C15, H4C1, H4C6, H4C5, H4C4, H4C12, H4C11, H4C9, H4C16,
H4C13, NTF4, ADCYAP1, NPS, NTF3, PPY, TNNT2
